mantle zone of TSPaA
Mus musculus, Enrichr library Allen Brain Atlas

Set type: genes expressed above or below the brain average in a brain structure
Resource: http://www.brain-map.org/

Up-regulated or higher (301):
Aadac, Accs, Acoxl, Acp2, Actbl2, Adam28, Adamts1, Adcyap1, Aga, Aimp2, Akr1b10, Aldh16a1, Aldh1l2, Alkbh8, Alppl2, Amacr, Amhr2, Ankmy2, Anxa13, Ap4m1, Arg1, Arhgap36, Arl6, Armcx3, Arr3,
Art4, Asb4, Aspn, Atg10, Atoh1, Atp13a4, Atxn1, Avp, Bcl2l10, Bcl2l14, Brd3, Btg3, C14ORF119, C19ORF47, C1galt1, C8ORF37, C9ORF152, C9ORF171, Calcr, Camp, Camsap1, Cbx5, Ccdc78, Ccn4, Ccnb1,
Cct6b, Cd320, Cd44, Cd5, Cd8b1, Cdhr2, Cdk20, Cep120, Chd1, Chrm5, Clca2, Cldn22, Cln3, Cmtm7, Cnn2, Cnot10, Cog2, Colec11, Coq4, Coq8b, Cpa1, Crabp1, Crip1, Csn2, Ctss,
Cul7, Cwc15, Cxcl10, Cxcl13, Cyp26a1, Dcxr, Ddx19b, Ddx39b, Degs2, Dera, Dhcr7, Dio2, Dnase2a, Dpm3, Dppa4, Dync2h1, Eaf2, Ears2, Efhd1, Efna2, Eml6, Epx, Ern1, Erp29, Esr1,
Esyt3, Exoc6, F2, Fam53a, Fbp2, Fbxo10, Fezf1, Foxb1, Frg1, Frmpd2, Ftcd, G6pc1, Gabrp, Gabrq, Gal, Galnt1, Gca, Get1, Glod5, Gnai2, Golga5, Gpatch2, Gpc3, Gpc4, Gpr101,
Gpr149, Gpr85, Gpx3, Grap2, Gsta3, Gtf2h1, Gtf3c5, Ngb, Hdc, Hemgn, Hes7, HIST1H2BI, Hnf4a, Hsd17b13, Htr3b, Ifit1bl2, Ifitm3, Ifne, Ifrd2, Igbp1, Ikzf1, Il13ra1, Il20, Il27ra, Il4,
Insl5, Ints9, Islr, Itgb6, Itih3, Jmjd8, KIAA0895, Kiss1r, Klhl15, Kmt5c, Kprp, Krt8, Lad1, Lair1, Lgals2, Lrrc42, Ltf, Ly86, Macrod1, Mageb16, Magel2, Map3k15, Mapk15, Mapkap1, Masp2,
Mbl2, Mcm4, Meig1, Mesd, Mettl22, Mfap2, Mlana, Mlc1, Mmp11, Mmrn1, Mgat1, Mogat2, Mpg, Mpo, Mrpl32, Pip, Mtmr10, Muc13, Myl12b, Mypn, N4bp2l1, Nab2, Nenf, Nipsnap3a, Nlrx1,
Nol3, Nr5a1, Nsmce1, Nupr1, Odad4, Or56a4, Otp, Oxnad1, Oxt, P2rx2, P3h3, Pafah2, Panx3, Pcdhb2, Pcsk1, Pdik1l, Pecr, Peg10, Peli1, Ggt1, Pkd1l1, Plpp2, Plscr1, Pmch, Pnpla2,
Poldip3, Pomc, Prkd3, Prpsap1, Pusl1, Qrfp, Rab27a, Rbbp6, Rbbp8, Rbmx2, Rcbtb2, Recql5, Retn, Rftn1, Rmi1, Rnf139, Rnpc3, Rpp21, Sass6, Scara5, Sdsl, Sectm1b, Sell, SERPINA1, Sft2d2,
Sgpp1, Shq1, Slamf1, Slc15a2, Slc16a10, Slc17a2, SLC22A24, Slc24a1, Slc25a32, Slc43a1, Slc4a1, Slc5a11, Slc5a12, Slc67a1, Smc5, Smpd2, Spata9, Spink5, Spint1, Spint2, Sptlc3, SULT1C3, Tars1, Thsd1, Tlr6,
Tmed4, Tmem128, Tmem176a, Tmem190, Tmem219, Tmprss11a, Tmprss11d, Tnfrsf11b, Tspan10, Tubal3, Txnip, Ube2t, Ufsp1, Umod, Ung, Vangl2, Vip, Vps11, Vwa1, Wdr55, Wee2, Zbp1, Zbtb5, Zfp346, Zfp598,
Zscan10

Down-regulated or lower (300):
Polr2f, Smad1, Eif4e2, Cacnb4, Trappc8, Prrt3, Hsd17b7, Cog6, Adra1d, Btbd6, Impa1, Evi5, Tlk1, Mob4, Apoo, Rims1, Snx17, Psme4, Eno1, Tradd, Snx32, Psmd13, Ncbp2, Rnf166, Mgat3,
Scrt1, Ttc39b, Hexa, Ikbkg, Rwdd1, Fut2, Purg, Acsl4, Taf1b, Wdtc1, Tufm, Grb14, Ing3, Ndufb2, Ankrd34c, Gspt1, Fut9, Mtch2, Ttc19, Bud13, Katnb1, Ogfod2, Dixdc1, Ppm1b, Pgs1,
Mrpl3, Kdm3b, C6ORF47, Nrk, Pank4, Scn8a, Fbxo7, Jak1, C6ORF106, Sin3a, C1ORF27, Sec23a, Ndufv1, Cdk5, Wars1, Psmc1, Cntn4, Lman2, Smc1a, Ola1, Trp53inp2, Ctnna2, Pcm1, C3ORF67, Vax2,
Pdap1, Appl1, Acbd4, Cisd1, Tk2, Prdm2, Lgi2, Arhgef37, Ptrh1, Bdp1, Iffo1, Galnt9, Zfp212, Abt1, Fhip2b, C3ORF17, Mllt6, Mrpl34, Mapk8, Hapln1, Khdc4, Mob2, Atp5mg, Ehd3, Zscan29,
Coxfa4, Mix23, C11ORF95, Rhoa, Gtf2h5, Paip1, Slc6a8, Akap6, Pitrm1, Depdc5, Ncbp1, Rab11fip5, Zfp609, Pdhx, Nln, Atg16l1, Ebag9, Tmem25, Megf9, Gpr158, Lrrc59, Atp6ap2, Orc2, Dvl3, Elp1,
Armc6, Ddx18, St3gal5, Rabep1, Ptk7, Wtap, Flt4, Cbx8, Abcg1, KIAA1217, Efr3a, Atg3, Ccdc66, Fbxo34, Eml1, Zzz3, Vcpip1, Ap1m1, Tlk2, Trim14, Trnp1, Cep164, Cacng7, Fbxo33, Krt12,
Bivm, Aard, Notch1, Amn1, Ctr9, Zfp329, Zc3h7b, Ric3, Pcgf3, Eaf1, Lrrtm3, Preb, Soat1, Pnpt1, Smchd1, Nploc4, Mrtfa, Dync1li2, Dstyk, Frmd5, Psmc6, Slc45a1, Mapk13, Inpp5j, Nudt19,
Med24, Yipf1, Ccni, Map1lc3b, Akr1e1, Trak1, Zkscan6, Vps25, Pttg1, Fyttd1, Trim37, Pip4p2, Cltc, Dld, Dhx37, Ppp4r2, Wdr17, Apbb2, Asb13, Ruvbl1, Ypel4, Nsmce2, Sack1d, Coil, Eef1akmt1,
Dazap2, Kif3c, KIAA0391, Fsip2, Insc, Abcf2, Snf8, Ncapd3, Mrs2, Fastkd1, Pygo2, Rras2, Ksr1, Tfip11, Pih1d1, Mgat5b, Sgpl1, Atrip, Pdcd2l, Pebp1, Napg, Selenoi, Rab4a, Arhgef3, Igf1r,
Ccdc85b, Rhot1, Drc7, Mgat5, Polg, Slco5a1, Lrpprc, C18ORF32, Ppp1r2, Stx8, Syt7, Rassf5, Dhx36, Ddx1, Jrkl, Pmpca, Otop2, Dda1, Ogdhl, Atp6v1g1, Glt1d1, Krt222, Sf3b4, Cds1, Ppargc1b,
Mfap3l, Cdk16, Arhgef11, Prkca, Reep1, Slc25a33, Cbx6, Mark1, Cpeb3, Pygo1, Frmpd4, Nkiras1, Cerk, Mccc1, Gnal, Atg12, Ccr6, C14ORF2, Tmem216, Mrpl49, Pomp, Agtpbp1, Pthlh, Trim23, Crb2,
Acat2, Atxn7l3, Tank, Parp1, Ythdf1, C11ORF87, Ipo7, Adgrl1, Bag5, Nr1h2, Gls2, Uimc1, Panx2, Dnaaf10, Larp4, Egr2, BOD1L1, Cd72, Kpna2, Eif4b, Asap1, Tbx20, Tsc1, Hectd1, Polr2j
